# CDK2AP1

Organism: Homo sapiens
Source: miEAA, miRTarBase mature

microRNAs (9):
- hsa-miR-1323
- hsa-miR-16-2-3p
- hsa-miR-18a-3p
- hsa-miR-195-3p
- hsa-miR-21-5p
- hsa-miR-548o-3p
- hsa-miR-592
- hsa-miR-626
- hsa-miR-6876-3p
